Organism: Homo sapiens
Source: Human Phenotype Ontology gene annotations

Genes with this phenotype in their diseases (1):
- TGFBI (transforming growth factor beta induced): Thiel-Behnke corneal dystrophy (OMIM:602082)

Phenotype: Juvenile epithelial corneal dystrophy
Identifier: HP:0007755
Parent terms: is a Corneal erosion
